Organism: Caenorhabditis elegans
Source: Gene Ontology annotations
Aspect: biological process
Evidence codes: IBA biological aspect of ancestor

Genes annotated directly (2):
- erm-1 (Moesin/ezrin/radixin homolog 1): involved in, IBA
- nfm-1 (FERM domain-containing protein): involved in, IBA

GO term: positive regulation of protein localization to early endosome
Any process that activates or increases the frequency, rate or extent of protein localization to early endosome.
Identifier: GO:1902966
Synonyms: positive regulation of protein localisation in early endosome; positive regulation of protein localisation to early endosome; positive regulation of protein localization in early endosome; up regulation of protein localisation in early endosome; up regulation of protein localisation to early endosome; up regulation of protein localization in early endosome
Parent terms: is a regulation of protein localization to early endosome; is a positive regulation of protein localization to endosome
Regulates: positively regulates protein localization to early endosome
